regulation of epidermal cell differentiation (GO:0045604)
Mus musculus, miEAA, GO Annotations indirect mature

microRNAs (9):
- mmu-miR-149-5p
- mmu-miR-19b-3p
- mmu-miR-301b-3p
- mmu-miR-326-3p
- mmu-miR-330-5p
- mmu-miR-466l-3p
- mmu-miR-541-5p
- mmu-miR-7b-5p
- mmu-miR-9-5p
